Disease: episodic ataxia
Species: Danio rerio
Database: Alliance of Genome Resources disease annotations
Description: A hereditary ataxia characterized by sporadic bouts of ataxia with or without continuous muscle movement.
Identifier: DOID:963
Synonyms: hereditary episodic ataxia
Parent terms: is a hereditary ataxia
Child terms with annotated genes: episodic ataxia type 1 (7); episodic ataxia type 2 (2); episodic ataxia type 5 (2); episodic ataxia type 6 (9); episodic ataxia type 9 (1)
Evidence codes: IEA electronic annotation

Associated genes (2):
- cacnb4b (calcium voltage-gated channel auxiliary subunit beta 4b): implicated via orthology, IEA based on CACNB4 (Hsa)
- cacnb4a (calcium voltage-gated channel auxiliary subunit beta 4a): implicated via orthology, IEA based on CACNB4 (Hsa)

Further genes annotated to more specific terms (19):
- cacna1aa (calcium voltage-gated channel subunit alpha1 Aa)
- cacna1ab (calcium voltage-gated channel subunit alpha1 Ab)
- kcna10a (potassium voltage-gated channel subfamily A member 10a)
- kcna1a (potassium voltage-gated channel subfamily A member 1a)
- kcna1b (potassium voltage-gated channel subfamily A member 1b)
- kcna2b (potassium voltage-gated channel subfamily A member 2b)
- kcna3a (potassium voltage-gated channel subfamily A member 3a)
- kcna4 (potassium voltage-gated channel subfamily A member 4)
- kcna6a (potassium voltage-gated channel subfamily A member 6a)
- scn1lab (sodium channel, voltage-gated, type I like, alpha b)
- slc1a1 (solute carrier family 1 member 1)
- slc1a3a (solute carrier family 1 member 3a)
- slc1a3b (solute carrier family 1 member 3b)
- slc1a4 (solute carrier family 1 member 4)
- slc1a5 (solute carrier family 1 member 5)
- slc1a6 (solute carrier family 1 member 6)
- slc1a7a (solute carrier family 1 member 7a)
- slc1a7b (solute carrier family 1 member 7b)
- slc1a8b (solute carrier family 1 member 8b)
